# ZNF600 (zinc finger protein 600)

Organism: Homo sapiens
Source: ChEA3, Enrichr query co-occurrence library
Content: the 300 genes that most often appear with the factor in gene lists submitted for enrichment analysis

Co-occurring genes (295):
EGR1, ZNF83, ZNF468, AURKB, NCOA3, IFIT3, CPA4, PXDN, BHLHE40, FOS, ANXA1, SAMD9, ZNF320, TXNIP, IFIT2, SGK1, BIRC3, HOOK1, ADM, NFKBIZ, XAF1, PMAIP1, ZNF160, SERPINB8, CXCL10,
HOOK2, CFLAR, RGS2, ZNF28, DDIT4, ADRB2, PDPK1, COLEC11, KLF6, ATF3, MX1, PRKCSH, SYTL2, ZNF701, ZNF808, CCN2, SMIM29, LCOR, GBP2, IFI44, SAMD9L, ITM2C, CXCL8, ERAP2, ZNF91,
GBP1, ID2, SLC38A1, DUSP5, ZNF14, IFI44L, PAG1, IFIT1, CDKN1A, IL7R, ATOSA, ZNF43, POLR1G, PRSS23, SLC2A3, DUSP12, AHNAK, BTG2, IFI6, GDF15, TOB1, ZNF253, TGFBR3, MLF2, GALNT3,
DLEC1, AKR1C3, ISG20, ABCB1, CD44, ARRDC4, PCDHB16, TIMP1, ZNF615, NR4A2, PRDM1, ZNF439, PKN1, TNFAIP3, RNF213, CREBRF, SERPINB9, CXCL1, ZNF432, ZNF493, IFITM1, ZNF93, ZNF350, IL18, BCL6,
MAP3K8, ZNF611, SULF2, S100A4, UGCG, ISG15, VCAN, DAB2, TINAGL1, STAT4, NFE2L3, LRIG1, NAMPT, NIBAN1, SORL1, CYFIP2, OAS1, HHAT, TENT5C, MELTF, TRIM22, ZNF845, NABP1, DHRS3, METRNL,
RSAD2, MALAT1, ZNF682, ZNF813, CXCR4, HNRNPU, PIGU, TNFSF10, GBP3, VSIG2, HERC5, SOCS2, PLPPR3, ID3, KLF2, BTG1, IER3, ZNF700, ZNF347, RIGI, TP53INP1, ZNF430, PTP4A3, MVP, SLC40A1,
EOMES, AHR, ZNF486, DPP4, THBS1, ANXA3, PDK4, KRCC1, GLIPR1, BCL11A, IGFBP3, SLFN5, ARRDC3, LGALS1, LITAF, RSRP1, SOCS3, CA2, CLK4, CMPK2, ZNF302, KLF4, CD36, KLHL24, ZNF260,
ADGRG1, MAFF, IL6R, ENC1, FBXO32, ZNF267, ZNF440, DAPP1, RNF19B, HMOX1, GOLGA8A, ZNF880, S100A11, PODXL, FGFR1, MT2A, ARHGAP42, ZNF577, IFI27, GADD45B, DUSP10, ZMAT3, ABCA1, IFITM3, ARID5B,
CITED2, LAMP3, FKBP5, NEURL1, ZNF528, IFIH1, LGALS13, MAP3K1, PDCD4, ZNF680, H2BC21, SLC16A6, S100A6, DPYSL2, DUSP14, MYLIP, PLK2, EPSTI1, LIMA1, RNF125, ZNF415, ZNF765, SGK3, LRRFIP1, STAT1,
S100A10, PNRC1, SLC7A5, NDRG1, C3, IFI16, ZNF816, ZNF610, CD55, PCMTD1, VAV3, SESN1, PGF, NRIP1, FEM1C, ZFP36L2, ZNF626, ZNF404, GPNMB, SERPINE2, CADPS2, ABCG2, CEMIP2, ZNF844, JUNB,
SLAMF7, JUN, CCND2, ZFP36, IFITM2, CSTB, EDN1, DDX60L, MIMS2, AHNAK2, SAMHD1, CENPE, ACSL1, ETS1, ICAM1, SOX4, PARP14, ACTA2, CTDSP2, DUSP2, CSRNP1, PLAAT4, ZNF117, GPRC5A, PPP1R15A,
PRRG4, TTC14, CCN1, PDE4B, GPAT3, NLRC5, GNPDA1, IRF1, SOX9, HIF1A, ELOVL7, DTX3L, APOBEC3G, MT1X, BTN3A2, VIM, CDA, CYP1B1, PDLIM1, ZNF506
